Organism: Homo sapiens
Source: Enrichr library Rare Diseases GeneRIF ARCHS4 Predictions
Set type: genes associated with a disease
Resource: https://www.ncbi.nlm.nih.gov/gene/about-generif

Genes (200):
ECT2 HEATR1 IGF2BP3 NEMP1 CHD4 PKM LMNB2 VCP CBX2 CCNF KIFC1 H2BC5 NONO CEP55 RP1-34B20.21 LMNB1 YES1 MED13 INCENP PRC1 H4C5 H1-4 NCAPG H1-2 EIF3B
EIF4G1 NACC1 HDGF POLA1 ICMT H2AC17 H4C14 CLTC SMC4 RRM1 TICRR H2AC13 CAND1 CTNNA1 DDB1 H3C15 KIF23 H2BC4 H2AC7 GTF3C4 XRCC5 TJP1 H2BC18 H3C7 KIF20A
SMARCC1 BUB1B NCAPD3 TPX2 BLTP2 ESPL1 UGGT1 SLC38A1 HNRNPC NCAPD2 RANBP2 NUP205 KIF4A CBX5 ETF1 DHX15 MCM4 GTF2I ILF3 GTF3C1 EIF3A AHCTF1 CTNNB1 SPAG5 RBM12
SERBP1 RCC2 IPO7 LARP1 DYNC1H1 SRSF1 PRPF8 SMARCD1 H1-3 H3C1 H2AX H2AC11 PTPRK NSD1 ARHGAP11A MCM2 RACGAP1 FUBP1 FANCI TNPO1 SACS USP22 G3BP1 CIP2A NCAPG2
PIP5K1A MAPK6 TRRAP BAZ1B TMPO SF3B3 DEPDC1 H2AC21 ATAD2 CANX NUCKS1 H2BC7 CSE1L TRIM28 H2BC13 HNRNPU AFF4 ACLY LRRC59 SFPQ XPOT CNOT1 ANLN KIF5B WDHD1
RFWD3 H3C11 UBQLN1 MYH10 DEK EIF4B CKAP5 IPO5 H4C4 CDC6 EIF4G2 UBA1 TUBB H2AC15 IQGAP3 H3C8 RAD23B H2AC12 H2AC8 NUP153 ADGRL2 RAD21 JPT2 CAPRIN1 XPO1
SSRP1 KIF11 H2BC10 H2AC14 CCNA2 HUWE1 H2BC17 G3BP2 DHX9 KDM1A TCF20 PANK3 PTPN11 FOXM1 LRPPRC UBA2 MELK MCMBP H2AC16 SYNCRIP TOPBP1 PSMD3 TOP2A SUPT16H QSER1
H4C2 KPNB1 ASCC3 NRAS NSD2 TASOR2 CSNK2A1 HNRNPK IGSF3 H3C2 H2BC11 HASPIN GCN1 SLC7A1 H2AC4 NDC1 ASPM PRKDC H3C14 CAD HNRNPL RIF1 H1-5 STIP1 CTNND1

Gene list: Ovarian carcinosarcoma
